E-2012
Homo sapiens, Probes & Drugs

Targets (7):
- APH1B (aph-1B gamma-secretase subunit): modulator
- PSENEN (presenilin enhancer, gamma-secretase subunit): modulator
- PSEN2 (presenilin 2): biochemical pActivity 7.08; cellular pActivity 6.8
- KCNH2 (potassium voltage-gated channel subfamily H member 2): cellular pActivity 5.92
- APH1A (aph-1A gamma-secretase subunit): modulator
- NCSTN (nicastrin): modulator
- PSEN1 (presenilin 1): modulator
